GO term: sinoatrial node cell development
Species: Bos taurus
Database: Gene Ontology annotations
Description: The process whose specific outcome is the progression of a sinoatrial (SA) node cell over time, from its formation to the mature state. SA node cells are pacemaker cells that are found in the sinoatrial node.
Identifier: GO:0060931
Synonyms: SA node cell development; SAN cell development
Parent terms: is a cardiac pacemaker cell development; part of sinoatrial node cell differentiation
Aspect: biological process
Evidence codes: IEA electronic annotation

Genes annotated directly (1):
- SHOX2 (SHOX homeobox 2): involved in, IEA
